Gene list: TG(18:1(11Z)/20:3n6/o-18:0)
Species: Homo sapiens
Database: Harmonizome dataset HMDB Metabolites of Enzymes
Link: http://www.hmdb.ca/metabolites/HMDB49470
Set type: metabolite
Association: protein-metabolite associations by manual literature curation
Measurement: association by literature curation

Genes (34):
APOA1, APOA4, APOA5, APOB, APOC3, APOE, CD36, CEL, CES1, CETP, CPT1A, CPT1B, CPT2, DGAT1, DGAT2, LIPA, LIPC, LIPE, LIPF, LIPG, LPL, MGLL, MOGAT1, MOGAT2, MOGAT3,
MTTP, P4HB, PLB1, PNLIP, PNLIPRP1, PNLIPRP2, PNPLA3, PNPLA4, SLC27A1
